Organism: Schizosaccharomyces pombe
Source: PomBase single-locus phenotype annotations

Genes whose perturbation gives this phenotype (2):
- pli1 (SUMO E3 ligase Pli1): pli1delta (deletion, cell growth assay) PMID:28552615
- rrp2 (DNA translocase/ SUMO-targeted ubiquitin ligase E3): rrp2delta (deletion, cell growth assay) PMID:28552615

Phenotype: sensitive to idarubicin
A phenotype observed in the vegetative growth phase of the life cycle in which cells show increased sensitivity to idarubicin. Cells stop growing (and may die) at a concentration of idarubicin that allows wild type cells to grow.
Identifier: FYPO:0006149
Synonyms: hypersensitive to idarubicin; sensitive to idarubicin during vegetative growth
Parent terms: is a increased sensitivity to chemical during vegetative growth
